# atrioventricular block

Organism: Mus musculus (genes given as human orthologs)
Source: Harmonizome dataset MPO Gene-Phenotype Associations
Set type: phenotype
Association: gene-phenotype associations from phenotyping studies of knockout mice
Measurement: association by various assays depending on phenotype

A heart conduction disease that is characterized by the impairment of the conduction between the atria and ventricles of the heart. (Human Disease Ontology, DOID_0050820)

Genes (24):
- AKAP10 (A-kinase anchoring protein 10)
- CACNA1D (calcium voltage-gated channel subunit alpha1 D)
- DMPK (DM1 protein kinase)
- EGFR (epidermal growth factor receptor)
- EMD (emerin)
- EPHA3 (EPH receptor A3)
- EYA3 (EYA transcriptional coactivator and phosphatase 3)
- GJA1 (gap junction protein alpha 1)
- GJA5 (gap junction protein alpha 5)
- HADHB (hydroxyacyl-CoA dehydrogenase trifunctional multienzyme complex subunit beta)
- IGHMBP2 (immunoglobulin mu DNA binding protein 2)
- KCNA1 (potassium voltage-gated channel subfamily A member 1)
- KCNQ1 (potassium voltage-gated channel subfamily Q member 1)
- LMNA (lamin A/C)
- MIR208A (microRNA 208a)
- NKX2-5 (NK2 homeobox 5)
- RXRA (retinoid X receptor alpha)
- SCN5A (sodium voltage-gated channel alpha subunit 5)
- SLC30A5 (solute carrier family 30 member 5)
- SP4 (Sp4 transcription factor)
- SYNE1 (spectrin repeat containing nuclear envelope protein 1)
- TBX3 (T-box transcription factor 3)
- TBX5 (T-box transcription factor 5)
- VEGFB (vascular endothelial growth factor B)

Link: http://www.informatics.jax.org/searches/Phat.cgi?id=MP:0010519
